# C-fiber (GO:0044299)

Organism: Rattus norvegicus
Source: miEAA, GO Annotations indirect mature

microRNAs (2):
- rno-miR-190a-5p
- rno-miR-27b-3p
